# dilated cardiomyopathy 1I

Organism: Caenorhabditis elegans
Source: Alliance of Genome Resources disease annotations
Evidence codes: IEA electronic annotation

A dilated cardiomyopathy that has material basis in mutation in the DES gene on chromosome 2q35.

Associated genes (4):
- ifb-2 (Intermediate filament protein ifb-2): implicated via orthology, IEA based on Des (Mmu)
- ifa-1 (Intermediate filament protein A;Intermediate filament protein ifa-1): implicated via orthology, IEA based on Des (Mmu)
- ifa-3 (Intermediate filament protein ifa-3): implicated via orthology, IEA based on Des (Mmu)
- mua-6 (Intermediate filament protein ifa-2): implicated via orthology, IEA based on Des (Mmu)

Identifier: DOID:0110431
Synonyms: CMD1I
Parent terms: is a monogenic disease; is a dilated cardiomyopathy
